Organism: Candida tropicalis MYA-3404
Source: Gene Ontology annotations
Aspect: biological process
Evidence codes: IEA electronic annotation

Genes annotated directly (1):
- SEC14 (phosphatidylinositol/phosphatidylcholine transfer protein): acts upstream of or within, IEA

Further genes annotated to more specific terms (4):
- PIKA (1-phosphatidylinositol 4-kinase)
- APS3 (Aps3p)
- SEC18 (AAA family ATPase)
- SEC4 (Rab family GTPase)

GO term: post-Golgi vesicle-mediated transport
The directed movement of substances from the Golgi to other parts of the cell, including organelles and the plasma membrane, mediated by small transport vesicles.
Identifier: GO:0006892
Synonyms: post-Golgi transport
Parent terms: is a Golgi vesicle transport
Child terms with annotated genes: Golgi to plasma membrane transport (3); Golgi to vacuole transport (1)
